Nephrosclerosis
Homo sapiens, Enrichr library GeDiPNet 2023

Set type: genes associated with a disease
Resource: http://gedipnet.bicnirrh.res.in/

Genes (14):
- S100A4 (S100 calcium binding protein A4)
- ALOX5 (arachidonate 5-lipoxygenase)
- CXCL12 (C-X-C motif chemokine ligand 12)
- COL1A1 (collagen type I alpha 1 chain)
- ALPK1 (alpha kinase 1)
- HIPK2 (homeodomain interacting protein kinase 2)
- FGFR3 (fibroblast growth factor receptor 3)
- COL3A1 (collagen type III alpha 1 chain)
- FGFR2 (fibroblast growth factor receptor 2)
- TGFB1 (transforming growth factor beta 1)
- FGF10 (fibroblast growth factor 10)
- FGF2 (fibroblast growth factor 2)
- CXCR4 (C-X-C motif chemokine receptor 4)
- ACTA2 (actin alpha 2, smooth muscle)
